Organism: Nakaseomyces glabratus CBS 138
Source: Gene Ontology annotations
Aspect: biological process
Evidence codes: IEA electronic annotation

Genes annotated directly (1):
- CAGL0H03817g: acts upstream of or within, IEA

GO term: tRNA wobble position uridine thiolation
The process in which a uridine residue at position 34 in the anticodon of a tRNA is post-transcriptionally thiolated at the C2 position. This process involves transfer of a sulfur from L-cysteine to position C2 by several steps.
Identifier: GO:0002143
Synonyms: tRNA wobble uridine thiolation; wobble position s2U biosynthesis
Parent terms: is a tRNA wobble uridine modification; is a tRNA thio-modification
